Organism: Rattus norvegicus
Source: Rat Genome Database disease ontology annotations
Evidence codes: ISO sequence orthology

Genes annotated directly (3):
- Ccl28 (C-C motif chemokine ligand 28): ISO PMID:19050296
- Ccl5 (C-C motif chemokine ligand 5): ISO PMID:19050296
- Mmp9 (matrix metallopeptidase 9): ISO PMID:10408538

Disease: chronic inflammatory demyelinating polyradiculoneuropathy
An autoimmune disease of peripheral nervous system that is characterized by inflammation of nerve roots and peripheral nerves and destruction of the fatty protective covering (myelin sheath) over the nerves. This affects how fast the nerve signals are transmitted and leads to loss of nerve fibers.
Identifier: DOID:5213
Synonyms: chronic inflammatory demyelinating polyneuropathy; chronic inflammatory polyradiculoneuropathies; Chronic Inflammatory Polyradiculoneuropathy; Chronic Inflammatory Polyradiculopathies; Chronic Inflammatory Polyradiculopathy; CIDP
Parent terms: is a autoimmune disease of peripheral nervous system; is a polyradiculoneuropathy; is a demyelinating polyneuropathy
